GO term: polynucleotide 5'-phosphatase activity
Species: Mus musculus
Database: Gene Ontology annotations
Description: Catalysis of the reaction: a 5'-phosphopolynucleotide + H2O = a polynucleotide + phosphate.
Identifier: GO:0004651
Parent terms: is a phosphatase activity
Child terms with annotated genes: mRNA 5'-diphosphatase activity (1); mRNA 5'-triphosphate monophosphatase activity (1)
Aspect: molecular function
Evidence codes: IBA biological aspect of ancestor; IDA direct assay; IEA electronic annotation; ISO sequence orthology; ISS sequence or structural similarity

Genes annotated directly (2):
- Rngtt (RNA guanylyltransferase and 5'-phosphatase): enables, IDA (part of 7-methylguanosine mRNA capping) PMID:9371772
- Dusp11 (dual specificity phosphatase 11 (RNA/RNP complex 1-interacting)): enables, ISS; IBA; IEA; ISO

Further genes annotated to more specific terms (1):
- Dxo (decapping exoribonuclease)
